Organism: Mus musculus
Source: TransmiR v3, ChIP-seq

Level 1: binding at a predicted promoter (2):
mmu-mir-6236 mmu-mir-101c

Transcription factor: Peg3 (paternally expressed 3)
